# stipule development

Organism: Arabidopsis thaliana
Source: Gene Ontology annotations
Aspect: biological process
Evidence codes: IMP mutant phenotype

The process whose specific outcome is the progression of the stipule over time, from its formation to the mature structure. A stipule is one of (usually) a pair of appendages at the bases of leaves in many broad-leaved angiosperms.

Genes annotated directly (1):
- PRS (Homeodomain-like superfamily protein): acts upstream of or within, IMP PMID:19073779

Identifier: GO:0010865
Parent terms: is a plant gross anatomical part developmental process; part of leaf development
